Phenotype: abnormal cardiovascular system morphology
Species: Mus musculus
Database: Mouse Genome Informatics, Mammalian Phenotype annotations of single-gene genotypes
Description: any structural anomaly of the heart or vascular tissue
Identifier: MP:0002127
Parent terms: is a cardiovascular system phenotype
Child terms with annotated genes: abnormal heart morphology (2132); abnormal blood vessel morphology (1563); abnormal cardiovascular development (838); aneurysm (35); increased cardiovascular system tumor incidence (1); abnormal cardiac muscle tissue morphology (541); decreased cardiovascular system tumor incidence (1); peliosis (1); abnormal susceptibility to induced aneurysm formation (7)
Further genes annotated only to more specific terms: 2867

Genes whose perturbation gives this phenotype (57):
- Med1 (mediator complex subunit 1): Med1<tm1Rgr>/Med1<tm1Rgr> PMID:10882104; Med1<tm1Jkr>/Med1<tm1Jkr> PMID:11724781
- Gbx2 (gastrulation brain homeobox 2): Gbx2<tm1.1Mrt>/Gbx2<tm1.1Mrt> PMID:15996652; Gbx2<tm1.1Mrt>/Gbx2<tm1.2Alj> PMID:12367504
- l4Jus25: l4Jus25/l4Jus25 PMID:19267930
- Parva (parvin, alpha): Parva<tm1Ref>/Parva<tm1Ref> PMID:19798050
- Hoxa3 (homeobox A3): Hoxa3<tm1Mrc>/Hoxa3<tm1Mrc> PMID:1673020
- Xirp1 (xin actin-binding repeat containing 1): Xirp1<tm1Dofr>/Xirp1<tm1Dofr> PMID:19843512
- B9d1 (B9 protein domain 1): B9d1<tm1d(EUCOMM)Wtsi>/B9d1<tm1d(EUCOMM)Wtsi> PMID:21763481
- Tulp4 (TUB like protein 4): Tulp4<tm1a(KOMP)Wtsi>/Tulp4<tm1a(KOMP)Wtsi> PMID:38115643
- Ttn (titin): Ttn<shru>/Ttn<shru>
- Nos3 (nitric oxide synthase 3, endothelial cell): Nos3<tm1Unc>/Nos3<tm1Unc> PMID:15821017
- Rock2 (Rho-associated coiled-coil containing protein kinase 2): Rock2<tm1Zpj>/Rock2<+> PMID:25910808
- Del(16Dgcr2-Hira)3Aam: Del(16Dgcr2-Hira)3Aam/+ PMID:18469815
- Phox2b (paired-like homeobox 2b): Phox2b<tm1(Phox2a)Mist>/Phox2b<tm1(Phox2a)Mist> PMID:16319924
- Dnah11 (dynein, axonemal, heavy chain 11): Dnah11<iv>/Dnah11<iv> PMID:1638728
- Fbn1 (fibrillin 1): Fbn1<tm1Itl>/Fbn1<tm1Itl> PMID:22374917
- Htr2b (5-hydroxytryptamine (serotonin) receptor 2B): Htr2b<tm1Lum>/Htr2b<tm1Lum> PMID:10944220
- Aifm1 (apoptosis-inducing factor, mitochondrion-associated 1): Aifm1<Hq>/Aifm1<Hq> PMID:15933268; Aifm1<Hq>/Y PMID:15933268
- Trmu (tRNA 5-methylaminomethyl-2-thiouridylate methyltransferase): Trmu<tm1.1Tomik>/Trmu<tm1.1Tomik> PMID:27689697
- Dnai1 (dynein axonemal intermediate chain 1): Dnai1<b2b284Clo>/Dnai1<b2b284Clo> PMID:24306492
- Hand1 (heart and neural crest derivatives expressed 1): Hand1<tm2.1(Hand1)Abfi>/Hand1<tm2.1(Hand1)Abfi> PMID:20737509
- Mef2c (myocyte enhancer factor 2C): Mef2c<tm1Eno>/Mef2c<tm1Eno> PMID:9162005
- Adipoq (adiponectin, C1Q and collagen domain containing): Adipoq<tm1Ish>/Adipoq<tm1Ish> PMID:15907819
- Hey2 (hairy/enhancer-of-split related with YRPW motif 2): Hey2<tm1Gess>/Hey2<tm1Gess> PMID:15389319
- Nos2 (nitric oxide synthase 2, inducible): Nos2<tm1Mrl>/Nos2<tm1Mrl> PMID:15821017
- Osr1 (odd-skipped related transcription factor 1): Osr1<tm2.1Jian>/Osr1<tm2.1Jian> PMID:21262216
- Pdc (phosducin): Pdc<tm1Luhe>/Pdc<tm1Luhe> PMID:19959875
- Ccm2 (cerebral cavernous malformation 2): Ccm2<Gt(RRG051)Byg>/Ccm2<Gt(RRG051)Byg> PMID:19151728; Ccm2<tm1.1Kwhi>/Ccm2<tm1.1Kwhi> PMID:19151728
- Tbx1 (T-box 1): Tbx1<tm1Bld>/Tbx1<tm5Bld> PMID:16914493
- Dmd (dystrophin, muscular dystrophy): Dmd<Gt(ROSABetageo)1Mpd>/Y PMID:9626497; Dmd<Gt(ROSABetageo)1Mpd>/Dmd<Gt(ROSABetageo)1Mpd> PMID:9626497
- Hdac2 (histone deacetylase 2): Hdac2<Gt(W035F03)Joe>/Hdac2<Gt(W035F03)Joe> PMID:17322895
- Scg5 (secretogranin V): Scg5<tm1Led>/Scg5<tm1Led> PMID:12021197
- Edn1 (endothelin 1): Edn1<tm1Utj>/Edn1<tm1Utj> PMID:7615798; Edn1<tm1.1Ywa>/Edn1<tm1.1Ywa> PMID:20516397
- Sos1 (SOS Ras/Rac guanine nucleotide exchange factor 1): Sos1<tm1Dlb>/Sos1<tm1Dlb> PMID:9030684
- Fbln1 (fibulin 1): Fbln1<Gt(XST011)Byg>/Fbln1<Gt(XST011)Byg> PMID:18538758
- Ednra (endothelin receptor type A): Ednra<tm1Ywa>/Ednra<tm1Ywa> PMID:9449664
- Ift172 (intraflagellar transport 172): Ift172<avc1>/Ift172<wim> PMID:21653639
- Zic3 (zinc finger protein of the cerebellum 3): Zic3<tm1Bca>/Zic3<tm1Bca> PMID:11959836; Zic3<tm1Bca>/Y PMID:11959836; Zic3<tm1Bca>/Zic3<+> PMID:11959836
- Fgf8 (fibroblast growth factor 8): Fgf8<tm1Mrc>/Fgf8<tm3Mrc> PMID:14623825
- Gab1 (growth factor receptor bound protein 2-associated protein 1): Gab1<tm1Ajw>/Gab1<tm1Ajw> PMID:12808090
- Ntf3 (neurotrophin 3): Ntf3<tm1Par>/Ntf3<tm1Par> PMID:8841198
- Gata4 (GATA binding protein 4): Gata4<tm1.1Sho>/Gata4<tm1.1Sho> PMID:11297508
- Vav3 (vav guanine nucleotide exchange factor 3): Vav3<tm1Xrb>/Vav3<tm1Xrb> PMID:16767097
- Cacna1h (calcium channel, voltage-dependent, T type, alpha 1H subunit): Cacna1h<tm1Kcam>/Cacna1h<tm1Kcam> PMID:14631046
- Apela (apelin receptor early endogenous ligand): Apela<tm1.2Brre>/Apela<tm1.2Brre> PMID:28663440
- Tnfsf4 (tumor necrosis factor (ligand) superfamily, member 4): Tnfsf4<Ath1-C57BL/6J>/? PMID:3473481
- l11Jus27: l11Jus27/l11Jus27 PMID:12955145
- Hoxa1 (homeobox A1): Hoxa1<tm3.1Mrc>/Hoxa1<tm3.1Mrc> PMID:21940751
- Shh (sonic hedgehog signaling molecule): Shh<tm3(cre)Chg>/Shh<tm3(cre)Chg> PMID:20400693
- Pnpla2 (patatin-like phospholipase domain containing 2): Pnpla2<tm1Rze>/Pnpla2<tm1Rze> PMID:21857651
- l4Jus28: l4Jus28/l4Jus28 PMID:19267930
- Hbegf (heparin-binding EGF-like growth factor): Hbegf<tm2Mek>/Hbegf<tm2Mek> PMID:14597776
- l11Jus19: l11Jus19/l11Jus19 PMID:12955145
- Tbx2 (T-box 2): Tbx2<tm1Pa>/Tbx2<tm1Pa> PMID:15459098
- Ckmt2 (creatine kinase, mitochondrial 2): Ckmt2<tm1Bew>/Ckmt2<tm1Bew> PMID:15639481
- Itga4 (integrin alpha 4): Itga4<tm1Hyn>/Itga4<tm1Hyn> PMID:7539359
- Vcam1 (vascular cell adhesion molecule 1): Vcam1<tm1Roml>/Vcam1<tm1Roml> PMID:7539357
- Rxra (retinoid X receptor alpha): Rxra<tm3Ipc>/Rxra<tm3Ipc> PMID:11493527; Rxra<tm2Ipc>/Rxra<tm2Ipc> PMID:7923367
